# Lung_Baras09_50genes_BSMvsSCC

Organism: Homo sapiens
Source: GeneSigDB
Tissue: Lung
Study organism: Human
Platform: affy_U133Plus2
Source paper: PMID 19525979, SuppTable11

Supplementary Table 1. 50 probe sets reporting the greatest increase in BSM vs. SCC  samples

Genes (43):
RPS9 UBL3 PAX9 CLTB PITX1 RAB25 HSPB1 SERPINB1 CD24P4 PDCD6IP RNH1 SORT1 LY6D CAST PDLIM5 KAZN ZNF185 AQP3 TSPO SERPINB13 CRIP2 QARS KANK1 CRYBG1 RPS4Y1
TRIM29 KLK11 MALL CD59 HSPB8 EEF1B2P3 BLNK ABLIM1 PLCD1 HEBP2 TRIM16L VAMP8 CWH43 LAMP1 RHOA EPS8L1 SERPINB3 EMP1
